microRNA set: protein linear polyubiquitination (GO:0097039)
Species: Homo sapiens
Database: miEAA, GO Annotations indirect mature

microRNAs (16):
- hsa-miR-124-3p
- hsa-miR-1245b-3p
- hsa-miR-335-5p
- hsa-miR-34a-5p
- hsa-miR-3659
- hsa-miR-4658
- hsa-miR-514a-3p
- hsa-miR-514b-3p
- hsa-miR-541-3p
- hsa-miR-5683
- hsa-miR-574-5p
- hsa-miR-654-5p
- hsa-miR-6769a-5p
- hsa-miR-6769b-5p
- hsa-miR-6790-5p
- hsa-miR-92a-2-5p
